# OLEIC ACID (18:1N-9) LEVELS

Organism: Homo sapiens
Source: Enrichr library GWAS Catalog 2025
Set type: genes mapped to variants associated with a trait
Resource: https://www.ebi.ac.uk/gwas

Genes (17):
AGPAT1, EGFL8, FADS1, FADS2, FADS3, FAM13C, FEN1, IL5RA, LPCAT3, MMS22L, MYRF, NUFIP1, PLXNA4, PPT2, RAB3IL1, TMEM225, TMEM258
